Organism: Saccharomyces cerevisiae S288C
Source: Alliance of Genome Resources disease annotations
Evidence codes: IEA electronic annotation

Associated genes (1):
- GTT2 (glutathione transferase GTT2): implicated via orthology, IEA based on GSTT1 (Hsa)

Further genes annotated to more specific terms (50):
BUD13, BUD2, CDC15, CEF1, CRM1, CYC8, DAP2, ENV9, ERG5, ESBP6, EST2, FKH1, GAT1, GCN5, GIS1, GZF3, HMX1, IDP2, IDP3, JHD2, KEX2, MCD1, MCH4, MGT1, MIF2,
MLH1, MSH2, MUP1, NDC1, NMA111, PDH1, PRE3, PTP1, PTP3, RAD10, RFC1, RPH1, SCH9, SEC14, SET3, SET4, SNU114, SOD2, SPE1, STE13, SWT21, TEL1, TEP1, TSC11, VPS30

Disease: esophageal disease
A gastrointestinal system disease that is located in the esophagus.
Identifier: DOID:6050
Synonyms: esophageal diseases
Parent terms: is a gastrointestinal system disease
Child terms with annotated genes: esophageal atresia (1); esophagitis (2); Esophageal Neoplasms (42); Deglutition Disorders (4); Esophageal Fistula (1); dyskinesia of esophagus (4); Barrett's esophagus (4)
